4-aminophenol CTD 00001254
Homo sapiens, Enrichr library DSigDB

Set type: genes related to a drug: targets, kinase assay hits, perturbation signatures and literature links
Resource: http://tanlab.ucdenver.edu/DSigDB/DSigDBv1.0/

Genes (23):
AHR, AKT1, AR, CYP19A1, FMO1, GLS, GSTO1, HSD17B10, HSPB1, MAPT, NFE2L2, NR1H4, NR3C1, PADI4, PLA2G7, POLI, POLK, PPARG, PPME1, PPP5C, SMAD3, TDP1, VDR
